Phenotype: abnormal bile canaliculus morphology
Species: Mus musculus
Database: Mouse Genome Informatics, Mammalian Phenotype annotations of single-gene genotypes
Description: any structural anomaly of the intercellular channels that take up bile from hepatocytes and transport it to the bile ducts
Identifier: MP:0008991
Synonyms: abnormal bile canaliculi morphology; abnormal bile capillary morphology
Parent terms: is a abnormal liver lobule morphology

Genes whose perturbation gives this phenotype (5):
- Fech (ferrochelatase): Fech<m1Pas>/Fech<tm1.1(FECH*)Emi> PMID:28093505
- Abcb11 (ATP-binding cassette, sub-family B member 11): Abcb11<tm1Wng>/Abcb11<tm1Wng> PMID:11172067
- Pctp (phosphatidylcholine transfer protein): Pctp<tm1Bor>/Pctp<tm1Bor> PMID:15576839
- Abcb4 (ATP-binding cassette, sub-family B member 4): Abcb4<tm1Bor>/Abcb4<tm1Bor> PMID:7977654
- Cebpa (CCAAT/enhancer binding protein alpha): Cebpa<tm1Kgx>/Cebpa<tm1Kgx> PMID:8798745
